# regulation of Cdc42 protein signal transduction (GO:0032489)

Organism: Drosophila melanogaster
Source: FlyEnrichr library GO Biological Process GeneRIF Predicted zscore
Set type: genes predicted for the term from their co-expression with genes already linked to it

Genes (18):
- Akap200 (A kinase anchor protein 200)
- Akt (Akt kinase)
- aop (anterior open)
- Brf (Brf RNA polymerase III subunit)
- chic (chickadee)
- CycY (Cyclin Y)
- Cyfip (Cytoplasmic FMR1 interacting protein)
- Dg (Dystroglycan)
- drk (downstream of receptor kinase)
- Ge-1 (Ge-1)
- kuz (kuzbanian)
- Lam (Lamin)
- Map205 (Microtubule-associated protein 205)
- Pak3 (Pak3)
- spi (spitz)
- sqd (squid)
- Src42A (Src oncogene at 42A)
- Vang (Van Gogh)
